Organism: Gallus gallus
Source: miEAA, miRBase Seed family mature

microRNAs (1):
gga-miR-7444-3p

microRNA set: GUGUUAG
